Organism: Drosophila melanogaster
Source: Alliance of Genome Resources curated wild-type expression

Genes expressed here (1):
- Or13a (Odorant receptor 13a): (adult stage, in situ reporter) PMID:16139208; (adult stage, in situ reporter) PMID:16139209; 1 more

Structure: antennal lobe glomerulus DC2
Dorso-central glomerulus of the adult antennal lobe. It lies lateral to glomerulus VM5 and medial to glomerulus DC3.
Identifier: FBbt:00003962
Synonyms: antennal glomerulus DC2
Parent terms: is a adult olfactory antennal lobe glomerulus
